nucleus localization (GO:0051647)
Caenorhabditis elegans, WormEnrichr library GO Biological Process AutoRIF Predicted zscore

Set type: genes predicted for the term from their co-expression with genes already linked to it

Genes (200):
aap-1, age-1, ani-1, apc-1, apc-17, aph-1, apr-1, asd-1, athp-2, B0511.12, baz-2, bltp-2, brf-1, C02F12.8, C06A5.3, C08F8.3, C32D5.10, C41D11.3, C49F5.6, C50B6.3, C50F2.2, cam-1, capg-1, cbp-1, ccr-4,
cdc-25.2, cdl-1, ced-4, ced-9, cfp-1, citk-1, citk-2, coh-1, csk-1, cyk-4, daf-1, daf-18, dcap-2, dnj-5, dog-1, dpff-1, dpy-21, dpy-28, dscc-1, dut-1, efl-1, egl-27, ekl-5, emb-5, ergo-1,
eri-1, F12F6.1, F23D12.2, F26G1.1, F46B6.5, F48A11.4, fcd-2, gei-6, gfl-1, gid-1, gld-3, gldr-2, glp-1, gon-14, gon-4, gsox-1, hcp-6, hel-1, him-1, hmp-2, hrpk-2, hsr-9, icp-1, ing-3, ints-2,
isw-1, jhdm-1, jmjd-2, K08F9.4, K09E3.7, kin-18, kin-4, knl-2, lag-1, lat-1, lem-4, let-526, lex-1, lin-54, lsd-1, lsy-12, mbk-2, mbtr-1, mcd-1, mcm-7, meg-1, meg-2, meg-4, mei-1, mes-1,
mes-4, mig-5, mip-2, mre-11, mrg-1, mtm-3, mys-1, nfi-1, nhr-20, noca-1, npp-10, npp-3, npp-8, nyn-2, orc-1, orc-4, otub-4, panl-3, patr-1, pbrm-1, pcaf-1, pcmd-1, phf-10, picc-1, pig-1,
pir-2, pis-1, plk-1, pole-1, ppm-1.D, pqe-1, pqn-59, pqn-65, prp-8, R05D3.8, R09F10.3, rad-54.L2, rbr-2, rcor-1, rde-10, rec-1, rif-1.1, rig-4, rsa-2, scc-1, scc-3, set-16, set-21, sftb-1, sin-3,
smc-3, smc-4, smk-1, snpc-4, snrp-200, spat-3, spn-4, spr-5, srgp-1, sumv-1, sup-17, supr-1, sur-2, swsn-4, swsn-7, T09B9.1, T11G6.5, tag-266, tam-1, tbp-1, tim-1, tlk-1, tol-1, top-2, tra-2,
trcs-2, tres-1, ttc-17, ubr-5, ulp-2, unc-40, unc-71, usp-46, vab-1, W05H9.2, wapl-1, wdr-20, wnk-1, xpo-1, Y119C1A.1, Y24F12A.1, Y50D4C.6, ZC53.1, zen-4, zif-1, ZK524.4, znf-236, ztf-18, ztf-3, ztf-8
